ZKSCAN3
Homo sapiens, Enrichr library BioPlex 2017

Set type: proteins that physically interact with the named protein or belong to its complex
Resource: http://bioplex.hms.harvard.edu/

Genes (11):
PGBD1, TYW3, ZKSCAN4, ZNF232, ZNF24, ZNF396, ZNF397, ZNF444, ZNF483, ZSCAN20, ZSCAN32
